Organism: Rattus norvegicus
Source: MSigDB C2, Enrichment Map gene sets
Note: members projected from human orthologs

Genes (7):
- Gnaq (G protein subunit alpha q)
- Nfkb1 (nuclear factor kappa B subunit 1)
- Nfkbia (NFKB inhibitor alpha)
- Plcb1 (phospholipase C beta 1)
- Prkca (protein kinase C, alpha)
- Prkcb (protein kinase C, beta)
- Rela (RELA proto-oncogene, NF-kB subunit)

Pathway: BIOCARTA_PKC_PATHWAY
